Organism: Homo sapiens
Source: Harmonizome dataset DISEASES Text-mining Gene-Disease Association Evidence Scores
Set type: disease
Association: gene-disease associations from automated text-mining of biomedical literature
Measurement: association by text-mining

Genes (32):
- MPZ (myelin protein zero)
- PMP22 (peripheral myelin protein 22)
- EGR2 (early growth response 2)
- GJB1 (gap junction protein beta 1)
- PRX (periaxin)
- MTMR2 (myotubularin related protein 2)
- DRP2 (dystrophin related protein 2)
- SULT2B1 (sulfotransferase family 2B member 1)
- NAB1 (NGFI-A binding protein 1)
- LITAF (lipopolysaccharide induced TNF factor)
- FGD4 (FYVE, RhoGEF and PH domain containing 4)
- GDAP1 (ganglioside induced differentiation associated protein 1)
- NEFL (neurofilament light chain)
- KCNH6 (potassium voltage-gated channel subfamily H member 6)
- SH3TC2 (SH3 domain and tetratricopeptide repeats 2)
- SBF2 (SET binding factor 2)
- NDRG1 (N-myc downstream regulated 1)
- NAB2 (NGFI-A binding protein 2)
- MFN2 (mitofusin 2)
- MBD4 (methyl-CpG binding domain 4, DNA glycosylase)
- KLF10 (KLF transcription factor 10)
- XPNPEP1 (X-prolyl aminopeptidase 1)
- MECOM (MDS1 and EVI1 complex locus)
- TNFRSF4 (TNF receptor superfamily member 4)
- CCNA1 (cyclin A1)
- HTN3 (histatin 3)
- EMP1 (epithelial membrane protein 1)
- HSPB1 (heat shock protein family B (small) member 1)
- CANX (calnexin)
- IL4R (interleukin 4 receptor)
- OGG1 (8-oxoguanine DNA glycosylase)
- NTF3 (neurotrophin 3)

Set: charcot-marie-tooth disease type 3
OMIM mapping confirmed by DO. [SN]. (Human Disease Ontology, DOID_0050540)
